Gene set: ssdna
Species: Homo sapiens
Database: Harmonizome dataset GeneRIF Biological Term Annotations
Set type: biological term
Association: gene-biological term associations from literature-supported statements describing functions of genes
Measurement: association by literature curation

Genes (51):
PDYN, POLB, RPA3, CTC1, RPA1, DMC1, SMARCAL1, POT1, RAD50, BRCA2, RAD52, FASLG, MRE11, BCL2, CLSPN, EVL, REV1, ATRIP, ATR, TARDBP, RAD51, ERCC4, TSNAX, XPA, MAPKAPK2,
LIG4, IFI16, ERCC1, FTO, UNG, NEIL3, CASP3, MCM2, ATM, ATMIN, BLM, TERF2, TERF1, NBN, SSBP1, APOBEC3G, CHEK1, TP53, HNRNPA1, HNRNPK, FAS, APEX1, TIPIN, BRIP1, XRCC4,
PRKDC
